# boutonneuse fever

Organism: Homo sapiens
Source: Rat Genome Database disease ontology annotations
Evidence codes: IEP expression pattern; ISO sequence orthology

A spotted fever that has material basis in Rickettsia conorii subsp conorii, which is transmitted by dog tick (Rhipicephalus sanguineus). The infection has symptom fever, has symptom eschar (usually single), has symptom regional adenopathy, has symptom maculopapular rash on extremities.

Genes annotated directly (4):
- CXCL10 (C-X-C motif chemokine ligand 10): ISO PMID:14507644
- C3 (complement C3): IEP PMID:3361150
- CXCL9 (C-X-C motif chemokine ligand 9): ISO PMID:14507644
- CFB (complement factor B): IEP PMID:3361150

Identifier: DOID:14095
Synonyms: African tick typhus; Boutonneuse disease; Boutonneuse fevers; Kenyan tick typhus; Kenya tick typhus; Marseilles fever
Parent terms: is a spotted fever
